# Parkinson disease 9

Organism: Homo sapiens
Source: Enrichr library Rare Diseases GeneRIF ARCHS4 Predictions
Set type: genes associated with a disease
Resource: https://www.ncbi.nlm.nih.gov/gene/about-generif

Genes (200):
APBB1IP WDR81 RNF10 STK40 LILRA6 VASP RNF149 BTN3A1 LILRB3 TNFRSF14 RIN3 TCP11L2 OGFR HLA-A IL6R DDX60L STXBP2 TLR2 PSAP CFP PTPRJ SLC15A3 FOXO4 NADK LYN
GYPC TYMP ALOX5 NLRC4 NUCB1 ARHGAP30 GLT1D1 JAML LGALS9 SECTM1 TYROBP IL17RA GNAI2 DPEP2 DYSF CSF2RB BCL2L1 CTSZ ADIPOR1 FCGRT ACSL1 IGF2R C5AR1 APOBR STAT6
CYBB SIRPA ANXA11 RIOK3 SIGLEC9 KLF13 MGAT1 SLC25A37 HLA-B ARHGAP27 FCGR1BP MXD1 CYTH1 TLR1 PTAFR TRAPPC14 USF2 ELF4 UNC13D UNC93B1 ABCA7 PRKCD PNPLA6 TGFB1 SORL1
FYB1 CHST15 TNFRSF1B CCR1 FGL2 SMAP2 NCF1B DOCK2 NPL FGR TBXAS1 PLCB2 MAP3K11 NCKAP1L VNN2 EHBP1L1 CEACAM3 ARHGAP45 SUN2 SSH2 SMCHD1 PPP1R18 LRP10 PLEKHO2 MARCHF8
AP5B1 RXRA ITGAM NCF4 MAP3K3 HLA-E WIPF1 ADAM8 RASSF2 PIK3R5 TRANK1 GRN NCOA4 FMNL1 TEP1 DOCK8 SBNO2 THEMIS2 ITGAX EFHD2 PLBD1 GMIP NBEAL2 GPSM3 TLN1
RNF213 OGFRL1 MPEG1 AOAH GAK MYO1F TCIRG1 TOM1 LRRC25 GRK6 KCNAB2 IFI30 TENT5C CLCN7 MAN2B1 HCK DCAF12 CD300LB SIRPB2 PREX1 SLC12A9 VSIR XPO6 CTSS YPEL3
ITM2B NIBAN1 EPB41 RIPOR2 CR1 ADGRE5 LILRB2 ARHGAP4 GRINA CYBA PLXNC1 CTDSP1 NCF2 UBXN6 GRK2 CYTH4 ARRB2 LAPTM5 PILRA CDC42SE1 ARAP1 CD68 OAZ1 MYO9B WAS
HK3 FERMT3 ABTB1 TLR8 RPS6KA1 SPI1 PTPRC ARHGEF2 LYST TMEM127 DMTN WDTC1 OSCAR MKRN1 NFAM1 TLR4 MNDA FKBP8 TNFRSF10C LRRK2 HCLS1 SYK NCF1 R3HDM4 PPM1M
